GO term: ATP biosynthetic process
Species: Bos taurus
Database: Gene Ontology annotations
Description: The chemical reactions and pathways resulting in the formation of ATP, adenosine 5'-triphosphate, a universally important coenzyme and enzyme regulator.
Identifier: GO:0006754
Synonyms: ATP anabolism; ATP biosynthesis; ATP formation; ATP synthesis
Parent terms: is a nucleoside triphosphate biosynthetic process; is a purine ribonucleotide biosynthetic process; is a purine ribonucleoside triphosphate biosynthetic process; is a ATP metabolic process
Child terms with annotated genes: proton motive force-driven ATP synthesis (25)
Aspect: biological process
Evidence codes: IBA biological aspect of ancestor; IEA electronic annotation; ISS sequence or structural similarity

Genes annotated directly (5):
- ATP5F1A (ATP synthase F1 subunit alpha): involved in, IEA
- COX11 (cytochrome c oxidase copper chaperone COX11): involved in, ISS; IEA
- NUDT2 (nudix hydrolase 2): involved in, IBA
- SLC25A13 (solute carrier family 25 member 13): involved in, IEA
- TGFB1 (transforming growth factor beta 1): involved in, IEA; ISS

Further genes annotated to more specific terms (24):
ATP5PF, ATP5F1D, LOC132345003, ATP5PB, A0AAA9S5Y6, ATP5ME, ATP5MC3, ATP5F1B, ATP6, A0A3Q1M7G3, LOC132345191, LOC101906916, ATP5F1E, LOC132343201, ATP5MF, LOC788745, ATP5MG, ATP8, A0ABI0NZB8, ATP5MC1, ATP5PO, ATP5F1C, ATP5MC2, ATP5PD
